Organism: Canis lupus familiaris
Source: Gene Ontology annotations
Aspect: biological process
Evidence codes: IBA biological aspect of ancestor; IDA direct assay; IEA electronic annotation; ISS sequence or structural similarity

Genes annotated directly (2):
- SLC32A1 (solute carrier family 32 member 1): involved in, IBA
- SLC6A12 (solute carrier family 6 member 12): involved in, IDA PMID:10358010; ISS; IEA

Genes annotated directly: involved in, IEA (4):
- SLC6A11 (solute carrier family 6 member 11)
- SLC6A13 (solute carrier family 6 member 13)
- SLC6A6 (solute carrier family 6 member 6)
- SLC6A8 (solute carrier family 6 member 8)

Further genes annotated to more specific terms (1):
- SLC6A1 (solute carrier family 6 member 1)

GO term: gamma-aminobutyric acid transport
The directed movement of gamma-aminobutyric acid (GABA, 4-aminobutyrate), an amino acid which acts as a neurotransmitter in some organisms, into, out of or within a cell, or between cells, by means of some agent such as a transporter or pore.
Identifier: GO:0015812
Synonyms: 4-aminobutanoate transport; 4-aminobutyrate transport; GABA transport
Parent terms: is a amino acid transport; is a carboxylic acid transport; is a nitrogen compound transport
Child terms with annotated genes: gamma-aminobutyric acid reuptake (1); gamma-aminobutyric acid import (2)
